microRNA set: fibroblast growth factor receptor activity (GO:0005007)
Species: Mus musculus
Database: miEAA, GO Annotations indirect mature

microRNAs (7):
mmu-miR-1192, mmu-miR-24-3p, mmu-miR-338-3p, mmu-miR-494-3p, mmu-miR-495-3p, mmu-miR-690, mmu-miR-758-3p
